Organism: Homo sapiens
Source: Enrichr library BioPlanet 2019
Set type: genes taking part in a curated pathway
Resource: https://tripod.nih.gov/bioplanet/

Genes (125):
- KCNB1 (potassium voltage-gated channel subfamily B member 1)
- SLC2A1 (solute carrier family 2 member 1)
- GNB4 (G protein subunit beta 4)
- GNAQ (G protein subunit alpha q)
- RAPGEF4 (Rap guanine nucleotide exchange factor 4)
- GNB3 (G protein subunit beta 3)
- PRKCA (protein kinase C alpha)
- PKLR (pyruvate kinase L/R)
- PRKAR2A (protein kinase cAMP-dependent type II regulatory subunit alpha)
- PCSK1 (proprotein convertase subtilisin/kexin type 1)
- GNG2 (G protein subunit gamma 2)
- CACNA1D (calcium voltage-gated channel subunit alpha1 D)
- RAPGEF3 (Rap guanine nucleotide exchange factor 3)
- PAX6 (paired box 6)
- RAP1B (RAP1B, member of RAS oncogene family)
- GNB5 (G protein subunit beta 5)
- SPCS3 (signal peptidase complex subunit 3)
- PPP2R5D (protein phosphatase 2 regulatory subunit B'delta)
- PRKAR2B (protein kinase cAMP-dependent type II regulatory subunit beta)
- ACACA (acetyl-CoA carboxylase alpha)
- ITPR2 (inositol 1,4,5-trisphosphate receptor type 2)
- ABCC8 (ATP binding cassette subfamily C member 8)
- ADCY5 (adenylate cyclase 5)
- GNA14 (G protein subunit alpha 14)
- GNG4 (G protein subunit gamma 4)
- PPP2R1A (protein phosphatase 2 scaffold subunit Aalpha)
- CACNA1C (calcium voltage-gated channel subunit alpha1 C)
- SPCS1 (signal peptidase complex subunit 1)
- MARCKS (myristoylated alanine rich protein kinase C substrate)
- PFKFB1 (6-phosphofructo-2-kinase/fructose-2,6-biphosphatase 1)
- CACNB3 (calcium voltage-gated channel auxiliary subunit beta 3)
- ADRA2C (adrenoceptor alpha 2C)
- PRKAG2 (protein kinase AMP-activated non-catalytic subunit gamma 2)
- GNAS (GNAS complex locus)
- PRKAR1A (protein kinase cAMP-dependent type I regulatory subunit alpha)
- ACLY (ATP citrate lyase)
- STXBP1 (syntaxin binding protein 1)
- GNGT1 (G protein subunit gamma transducin 1)
- KCNS3 (potassium voltage-gated channel modifier subfamily S member 3)
- GNG13 (G protein subunit gamma 13)
- CDX2 (caudal type homeobox 2)
- RAP1A (RAP1A, member of RAS oncogene family)
- GNB2 (G protein subunit beta 2)
- STX1A (syntaxin 1A)
- ADCY6 (adenylate cyclase 6)
- GNA11 (G protein subunit alpha 11)
- KCNC2 (potassium voltage-gated channel subfamily C member 2)
- GNAO1 (G protein subunit alpha o1)
- ISL1 (ISL LIM homeobox 1)
- CHRM3 (cholinergic receptor muscarinic 3)
- GRP (gastrin releasing peptide)
- INS (insulin)
- PLCB1 (phospholipase C beta 1)
- SEC11A (SEC11 homolog A, signal peptidase complex subunit)
- SLC25A4 (solute carrier family 25 member 4)
- PLCB3 (phospholipase C beta 3)
- SPCS2 (signal peptidase complex subunit 2)
- GNG8 (G protein subunit gamma 8)
- PLCB2 (phospholipase C beta 2)
- ADCY3 (adenylate cyclase 3)
- GATA4 (GATA binding protein 4)
- ADCY1 (adenylate cyclase 1)
- PRKACG (protein kinase cAMP-activated catalytic subunit gamma)
- ADCY8 (adenylate cyclase 8)
- ACACB (acetyl-CoA carboxylase beta)
- GNG12 (G protein subunit gamma 12)
- KCNG2 (potassium voltage-gated channel modifier subfamily G member 2)
- FFAR1 (free fatty acid receptor 1)
- GLP1R (glucagon like peptide 1 receptor)
- GCGR (glucagon receptor)
- CACNA1A (calcium voltage-gated channel subunit alpha1 A)
- ADCY4 (adenylate cyclase 4)
- GNG11 (G protein subunit gamma 11)
- ADCY2 (adenylate cyclase 2)
- ITPR3 (inositol 1,4,5-trisphosphate receptor type 3)
- FFAR4 (free fatty acid receptor 4)
- IQGAP1 (IQ motif containing GTPase activating protein 1)
- PRKAR1B (protein kinase cAMP-dependent type I regulatory subunit beta)
- SLC25A5 (solute carrier family 25 member 5)
- GNGT2 (G protein subunit gamma transducin 2)
- ADCY9 (adenylate cyclase 9)
- SEC11C (SEC11 homolog C, signal peptidase complex subunit)
- GNB1 (G protein subunit beta 1)
- FASN (fatty acid synthase)
- AGPAT1 (1-acylglycerol-3-phosphate O-acyltransferase 1)
- CACNA1E (calcium voltage-gated channel subunit alpha1 E)
- GNAI2 (G protein subunit alpha i2)
- GNG10 (G protein subunit gamma 10)
- TCF7L2 (transcription factor 7 like 2)
- SYT5 (synaptotagmin 5)
- VAMP2 (vesicle associated membrane protein 2)
- ITPR1 (inositol 1,4,5-trisphosphate receptor type 1)
- PRKAA2 (protein kinase AMP-activated catalytic subunit alpha 2)
- LEP (leptin)
- STK11 (serine/threonine kinase 11)
- GNAT3 (G protein subunit alpha transducin 3)
- DPP4 (dipeptidyl peptidase 4)
- PRKACA (protein kinase cAMP-activated catalytic subunit alpha)
- AKAP5 (A-kinase anchoring protein 5)
- CACNB2 (calcium voltage-gated channel auxiliary subunit beta 2)
- CTNNB1 (catenin beta 1)
- SNAP25 (synaptosome associated protein 25)
- GNG5 (G protein subunit gamma 5)
- GNG3 (G protein subunit gamma 3)
- GPR119 (G protein-coupled receptor 119)
- GNA15 (G protein subunit alpha 15)
- GNG7 (G protein subunit gamma 7)
- PRKAB2 (protein kinase AMP-activated non-catalytic subunit beta 2)
- ADCY7 (adenylate cyclase 7)
- GCG (glucagon)
- TKT (transketolase)
- CACNA2D2 (calcium voltage-gated channel auxiliary subunit alpha2delta 2)
- GNAI1 (G protein subunit alpha i1)
- SLC2A2 (solute carrier family 2 member 2)
- PPP2R1B (protein phosphatase 2 scaffold subunit Abeta)
- KCNJ11 (potassium inwardly rectifying channel subfamily J member 11)
- GIP (gastric inhibitory polypeptide)
- PPP2CB (protein phosphatase 2 catalytic subunit beta)
- MLXIPL (MLX interacting protein like)
- TALDO1 (transaldolase 1)
- MLX (MAX dimerization protein MLX)
- PPP2CA (protein phosphatase 2 catalytic subunit alpha)
- PRKACB (protein kinase cAMP-activated catalytic subunit beta)
- SLC25A6 (solute carrier family 25 member 6)
- ADRA2A (adrenoceptor alpha 2A)

Gene set: Integration of energy metabolism
